CLDN5 (Homo sapiens): relations recorded in curated interaction databases

CLDN5 interacts with AQP1 (IntAct/BioGRID) [PMID 32296183]; BTNL8 (IntAct/BioGRID) [PMID 32296183]; CCDC167 (IntAct/BioGRID) [PMID 32296183]; CLDN3 (BioGRID/HPRD) [PMID 12909588]; CLRN2 (IntAct/BioGRID) [PMID 32296183]; CNPY3 (IntAct/BioGRID) [PMID 32296183]; CORIN (IntAct/BioGRID) [PMID 32296183]; CTRL (IntAct/BioGRID) [PMID 32296183]; CXCL9 (IntAct/BioGRID) [PMID 32296183]; CYB561A3 (IntAct/BioGRID) [PMID 32296183]; EFNA5 (IntAct/BioGRID) [PMID 32296183]; EHHADH (IntAct/BioGRID) [PMID 32296183]; ERG28 (IntAct/BioGRID) [PMID 32296183]; ERMP1 (IntAct/BioGRID) [PMID 32296183]; FXYD6 (BioGRID) [PMID 32296183]; GYPA (IntAct/BioGRID) [PMID 32296183]; LAT (IntAct/BioGRID) [PMID 32296183]; LHFPL5 (IntAct/BioGRID) [PMID 32296183]; MIP (IntAct/BioGRID) [PMID 32296183]; MPDZ (HPRD) [PMID 12403818]; PLP2 (IntAct/BioGRID) [PMID 32296183]; PLPPR2 (IntAct/BioGRID) [PMID 32296183]; PMP22 (IntAct/BioGRID) [PMID 32296183]; RPRM (IntAct/BioGRID) [PMID 32296183]; SFTPC (IntAct/BioGRID) [PMID 32296183].
CLDN5 interacts with SGCG (IntAct/BioGRID) [PMID 32296183]; SLC35B4 (IntAct/BioGRID) [PMID 32296183]; SMIM3 (IntAct/BioGRID) [PMID 32296183]; TECR (IntAct/BioGRID) [PMID 32296183]; TF (IntAct/BioGRID) [PMID 32296183]; TJP1 (BioGRID/HPRD) [PMID 10601346]; TMEM128 (IntAct/BioGRID) [PMID 32296183]; TMEM140 (IntAct/BioGRID) [PMID 32296183]; TMEM14C (IntAct/BioGRID) [PMID 32296183]; TMEM182 (IntAct/BioGRID) [PMID 32296183]; TMEM190 (IntAct/BioGRID) [PMID 32296183]; TMEM222 (IntAct/BioGRID) [PMID 32296183]; TSPAN2 (IntAct/BioGRID) [PMID 32296183]; TUBA8 (BioGRID) [PMID 32296183]; VAMP5 (IntAct/BioGRID) [PMID 32296183]; YIPF1 (IntAct/BioGRID) [PMID 32296183].